# regulation of transcription by RNA polymerase II (GO:0006357)

Organism: Mus musculus
Source: miEAA, GO Annotations indirect mature

microRNAs (614):
mmu-let-7a-5p, mmu-let-7b-5p, mmu-let-7c-5p, mmu-let-7d-5p, mmu-let-7e-5p, mmu-let-7f-5p, mmu-let-7g-5p, mmu-let-7i-5p, mmu-miR-101a-3p, mmu-miR-101b-3p, mmu-miR-103-3p, mmu-miR-105, mmu-miR-106a-5p, mmu-miR-106b-5p, mmu-miR-107-3p, mmu-miR-10a-3p, mmu-miR-10a-5p, mmu-miR-10b-5p, mmu-miR-1187, mmu-miR-1188-5p, mmu-miR-1190, mmu-miR-1191a, mmu-miR-1192, mmu-miR-1194, mmu-miR-1195,
mmu-miR-1197-3p, mmu-miR-1198-5p, mmu-miR-1199-5p, mmu-miR-122-5p, mmu-miR-124-3p, mmu-miR-124-5p, mmu-miR-1249-3p, mmu-miR-1251-5p, mmu-miR-1258-5p, mmu-miR-125a-3p, mmu-miR-125a-5p, mmu-miR-125b-1-3p, mmu-miR-125b-2-3p, mmu-miR-125b-5p, mmu-miR-1264-3p, mmu-miR-126a-3p, mmu-miR-126a-5p, mmu-miR-127-3p, mmu-miR-128-3p, mmu-miR-129-1-3p, mmu-miR-129-2-3p, mmu-miR-129-5p, mmu-miR-1298-5p, mmu-miR-130a-3p, mmu-miR-130b-3p,
mmu-miR-132-3p, mmu-miR-133a-3p, mmu-miR-133a-5p, mmu-miR-133b-3p, mmu-miR-134-5p, mmu-miR-135a-2-3p, mmu-miR-135a-5p, mmu-miR-136-5p, mmu-miR-137-3p, mmu-miR-138-5p, mmu-miR-139-5p, mmu-miR-140-3p, mmu-miR-140-5p, mmu-miR-141-3p, mmu-miR-142a-3p, mmu-miR-142a-5p, mmu-miR-143-3p, mmu-miR-143-5p, mmu-miR-144-3p, mmu-miR-145a-5p, mmu-miR-145b, mmu-miR-146a-3p, mmu-miR-146a-5p, mmu-miR-146b-5p, mmu-miR-148a-3p,
mmu-miR-148b-3p, mmu-miR-149-5p, mmu-miR-150-5p, mmu-miR-151-5p, mmu-miR-152-3p, mmu-miR-153-3p, mmu-miR-155-3p, mmu-miR-155-5p, mmu-miR-15a-5p, mmu-miR-15b-5p, mmu-miR-16-5p, mmu-miR-17-3p, mmu-miR-17-5p, mmu-miR-181a-5p, mmu-miR-181b-5p, mmu-miR-181c-3p, mmu-miR-181c-5p, mmu-miR-181d-5p, mmu-miR-182-5p, mmu-miR-183-5p, mmu-miR-1839-3p, mmu-miR-1839-5p, mmu-miR-1843a-3p, mmu-miR-1843b-5p, mmu-miR-185-5p,
mmu-miR-186-5p, mmu-miR-188-3p, mmu-miR-188-5p, mmu-miR-1892, mmu-miR-1894-3p, mmu-miR-1894-5p, mmu-miR-1896, mmu-miR-1897-3p, mmu-miR-1897-5p, mmu-miR-18a-5p, mmu-miR-1901, mmu-miR-1903, mmu-miR-1905, mmu-miR-1906, mmu-miR-1907, mmu-miR-190a-5p, mmu-miR-190b-5p, mmu-miR-191-5p, mmu-miR-1912-3p, mmu-miR-192-5p, mmu-miR-1927, mmu-miR-1928, mmu-miR-1929-5p, mmu-miR-1933-3p, mmu-miR-1936,
mmu-miR-1941-3p, mmu-miR-1941-5p, mmu-miR-1942, mmu-miR-1943-5p, mmu-miR-1946a, mmu-miR-1948-3p, mmu-miR-1949, mmu-miR-1950, mmu-miR-1952, mmu-miR-1953, mmu-miR-1954, mmu-miR-1955-3p, mmu-miR-1955-5p, mmu-miR-1956, mmu-miR-1958, mmu-miR-195a-5p, mmu-miR-1960, mmu-miR-1961, mmu-miR-1962, mmu-miR-1964-5p, mmu-miR-1967, mmu-miR-1968-5p, mmu-miR-1969, mmu-miR-196a-5p, mmu-miR-1970,
mmu-miR-1971, mmu-miR-1981-5p, mmu-miR-1983, mmu-miR-199a-3p, mmu-miR-199a-5p, mmu-miR-19a-3p, mmu-miR-19b-3p, mmu-miR-1a-3p, mmu-miR-1b-3p, mmu-miR-1b-5p, mmu-miR-200a-3p, mmu-miR-200b-3p, mmu-miR-200c-3p, mmu-miR-201-5p, mmu-miR-202-3p, mmu-miR-202-5p, mmu-miR-203-3p, mmu-miR-203-5p, mmu-miR-204-5p, mmu-miR-205-5p, mmu-miR-206-3p, mmu-miR-207, mmu-miR-208a-3p, mmu-miR-208a-5p, mmu-miR-208b-3p,
mmu-miR-20a-5p, mmu-miR-20b-5p, mmu-miR-210-3p, mmu-miR-211-5p, mmu-miR-212-3p, mmu-miR-212-5p, mmu-miR-214-3p, mmu-miR-215-5p, mmu-miR-216a-5p, mmu-miR-216b-5p, mmu-miR-218-5p, mmu-miR-2183, mmu-miR-219a-5p, mmu-miR-21a-5p, mmu-miR-22-3p, mmu-miR-221-3p, mmu-miR-222-3p, mmu-miR-223-3p, mmu-miR-224-5p, mmu-miR-23a-3p, mmu-miR-23b-3p, mmu-miR-23b-5p, mmu-miR-24-1-5p, mmu-miR-24-2-5p, mmu-miR-24-3p,
mmu-miR-26a-5p, mmu-miR-26b-5p, mmu-miR-27a-3p, mmu-miR-27a-5p, mmu-miR-27b-3p, mmu-miR-2861, mmu-miR-28b, mmu-miR-28c, mmu-miR-290a-3p, mmu-miR-290a-5p, mmu-miR-290b-5p, mmu-miR-291a-3p, mmu-miR-291a-5p, mmu-miR-291b-3p, mmu-miR-291b-5p, mmu-miR-292a-5p, mmu-miR-294-3p, mmu-miR-294-5p, mmu-miR-295-3p, mmu-miR-295-5p, mmu-miR-296-3p, mmu-miR-296-5p, mmu-miR-297a-5p, mmu-miR-297b-3p, mmu-miR-297b-5p,
mmu-miR-297c-5p, mmu-miR-298-5p, mmu-miR-29a-3p, mmu-miR-29b-1-5p, mmu-miR-29b-3p, mmu-miR-29c-3p, mmu-miR-301a-3p, mmu-miR-301b-3p, mmu-miR-302a-3p, mmu-miR-302b-3p, mmu-miR-302d-3p, mmu-miR-3057-3p, mmu-miR-3057-5p, mmu-miR-3059-5p, mmu-miR-3060-3p, mmu-miR-3061-3p, mmu-miR-3061-5p, mmu-miR-3062-5p, mmu-miR-3063-3p, mmu-miR-3064-5p, mmu-miR-3065-5p, mmu-miR-3066-5p, mmu-miR-3067-5p, mmu-miR-3069-3p, mmu-miR-3069-5p,
mmu-miR-3071-5p, mmu-miR-3073a-3p, mmu-miR-3074-1-3p, mmu-miR-3074-5p, mmu-miR-3075-5p, mmu-miR-3076-5p, mmu-miR-3077-3p, mmu-miR-3078-5p, mmu-miR-3080-3p, mmu-miR-3081-3p, mmu-miR-3082-3p, mmu-miR-3082-5p, mmu-miR-3084-3p, mmu-miR-3085-3p, mmu-miR-3086-3p, mmu-miR-3086-5p, mmu-miR-3087-3p, mmu-miR-3089-5p, mmu-miR-3090-3p, mmu-miR-3091-5p, mmu-miR-3092-3p, mmu-miR-3093-3p, mmu-miR-3093-5p, mmu-miR-3095-3p, mmu-miR-3095-5p,
mmu-miR-3097-3p, mmu-miR-3097-5p, mmu-miR-3098-3p, mmu-miR-3098-5p, mmu-miR-30a-5p, mmu-miR-30b-5p, mmu-miR-30c-5p, mmu-miR-30d-5p, mmu-miR-30e-5p, mmu-miR-31-5p, mmu-miR-3100-3p, mmu-miR-3100-5p, mmu-miR-3101-5p, mmu-miR-3102-3p, mmu-miR-3102-5p, mmu-miR-3103-3p, mmu-miR-3105-3p, mmu-miR-3106-5p, mmu-miR-3108-5p, mmu-miR-3109-3p, mmu-miR-3110-5p, mmu-miR-3112-5p, mmu-miR-3113-5p, mmu-miR-320-3p, mmu-miR-322-5p,
mmu-miR-323-3p, mmu-miR-323-5p, mmu-miR-324-3p, mmu-miR-324-5p, mmu-miR-325-3p, mmu-miR-326-3p, mmu-miR-329-3p, mmu-miR-33-5p, mmu-miR-330-5p, mmu-miR-335-3p, mmu-miR-335-5p, mmu-miR-337-3p, mmu-miR-338-3p, mmu-miR-338-5p, mmu-miR-339-5p, mmu-miR-340-5p, mmu-miR-342-3p, mmu-miR-343, mmu-miR-344-3p, mmu-miR-344b-3p, mmu-miR-344c-3p, mmu-miR-344d-3p, mmu-miR-344e-3p, mmu-miR-344f-3p, mmu-miR-344f-5p,
mmu-miR-344g-3p, mmu-miR-345-5p, mmu-miR-346-5p, mmu-miR-3470a, mmu-miR-3470b, mmu-miR-3471, mmu-miR-3472, mmu-miR-3473a, mmu-miR-3473c, mmu-miR-3473d, mmu-miR-3474, mmu-miR-3475-3p, mmu-miR-34a-3p, mmu-miR-34a-5p, mmu-miR-34b-3p, mmu-miR-34b-5p, mmu-miR-34c-5p, mmu-miR-350-3p, mmu-miR-351-5p, mmu-miR-3572-3p, mmu-miR-361-5p, mmu-miR-3618-3p, mmu-miR-362-3p, mmu-miR-362-5p, mmu-miR-363-3p,
mmu-miR-363-5p, mmu-miR-365-3p, mmu-miR-369-3p, mmu-miR-374b-5p, mmu-miR-374c-5p, mmu-miR-375-3p, mmu-miR-376b-3p, mmu-miR-376c-3p, mmu-miR-377-3p, mmu-miR-378a-3p, mmu-miR-378b, mmu-miR-380-3p, mmu-miR-381-3p, mmu-miR-384-3p, mmu-miR-384-5p, mmu-miR-3961, mmu-miR-3962, mmu-miR-3963, mmu-miR-3964, mmu-miR-3965, mmu-miR-3967, mmu-miR-3968, mmu-miR-3969, mmu-miR-3970, mmu-miR-3971,
mmu-miR-409-3p, mmu-miR-410-3p, mmu-miR-412-3p, mmu-miR-421-3p, mmu-miR-425-5p, mmu-miR-429-3p, mmu-miR-431-5p, mmu-miR-434-3p, mmu-miR-448-3p, mmu-miR-448-5p, mmu-miR-449a-5p, mmu-miR-449b, mmu-miR-449c-5p, mmu-miR-450b-3p, mmu-miR-450b-5p, mmu-miR-451a, mmu-miR-452-3p, mmu-miR-452-5p, mmu-miR-453, mmu-miR-455-3p, mmu-miR-465a-3p, mmu-miR-465a-5p, mmu-miR-465b-3p, mmu-miR-465b-5p, mmu-miR-465c-3p,
mmu-miR-465c-5p, mmu-miR-466a-3p, mmu-miR-466a-5p, mmu-miR-466b-3p, mmu-miR-466c-3p, mmu-miR-466d-3p, mmu-miR-466d-5p, mmu-miR-466e-3p, mmu-miR-466e-5p, mmu-miR-466f, mmu-miR-466f-3p, mmu-miR-466g, mmu-miR-466h-3p, mmu-miR-466h-5p, mmu-miR-466i-3p, mmu-miR-466i-5p, mmu-miR-466j, mmu-miR-466k, mmu-miR-466l-3p, mmu-miR-466l-5p, mmu-miR-466m-3p, mmu-miR-466m-5p, mmu-miR-466n-3p, mmu-miR-466n-5p, mmu-miR-466o-3p,
mmu-miR-466p-3p, mmu-miR-466p-5p, mmu-miR-466q, mmu-miR-467f, mmu-miR-467g, mmu-miR-468-3p, mmu-miR-470-5p, mmu-miR-471-3p, mmu-miR-471-5p, mmu-miR-484, mmu-miR-485-5p, mmu-miR-486a-5p, mmu-miR-488-3p, mmu-miR-489-3p, mmu-miR-490-3p, mmu-miR-490-5p, mmu-miR-491-5p, mmu-miR-493-3p, mmu-miR-494-3p, mmu-miR-495-3p, mmu-miR-497a-5p, mmu-miR-497b, mmu-miR-499-5p, mmu-miR-501-5p, mmu-miR-503-5p,
mmu-miR-504-5p, mmu-miR-5046, mmu-miR-509-5p, mmu-miR-5098, mmu-miR-5101, mmu-miR-5106, mmu-miR-5107-5p, mmu-miR-511-3p, mmu-miR-511-5p, mmu-miR-5110, mmu-miR-5112, mmu-miR-5113, mmu-miR-5114, mmu-miR-5116, mmu-miR-5119, mmu-miR-5120, mmu-miR-5121, mmu-miR-5123, mmu-miR-5124a, mmu-miR-5125, mmu-miR-5126, mmu-miR-5127, mmu-miR-5129-5p, mmu-miR-5130, mmu-miR-5132-5p,
mmu-miR-5133, mmu-miR-5135, mmu-miR-532-5p, mmu-miR-539-3p, mmu-miR-539-5p, mmu-miR-540-3p, mmu-miR-541-5p, mmu-miR-542-3p, mmu-miR-543-3p, mmu-miR-544-3p, mmu-miR-544-5p, mmu-miR-546, mmu-miR-547-3p, mmu-miR-5626-3p, mmu-miR-568, mmu-miR-582-3p, mmu-miR-582-5p, mmu-miR-590-3p, mmu-miR-590-5p, mmu-miR-592-5p, mmu-miR-598-3p, mmu-miR-599, mmu-miR-615-3p, mmu-miR-615-5p, mmu-miR-654-3p,
mmu-miR-654-5p, mmu-miR-664-3p, mmu-miR-665-3p, mmu-miR-666-5p, mmu-miR-668-3p, mmu-miR-669a-5p, mmu-miR-669b-5p, mmu-miR-669c-3p, mmu-miR-669c-5p, mmu-miR-669d-5p, mmu-miR-669e-5p, mmu-miR-669f-3p, mmu-miR-669f-5p, mmu-miR-669g, mmu-miR-669h-3p, mmu-miR-669h-5p, mmu-miR-669i, mmu-miR-669j, mmu-miR-669k-3p, mmu-miR-669l-5p, mmu-miR-669m-3p, mmu-miR-669m-5p, mmu-miR-669n, mmu-miR-669o-5p, mmu-miR-669p-5p,
mmu-miR-670-5p, mmu-miR-671-3p, mmu-miR-672-3p, mmu-miR-672-5p, mmu-miR-673-3p, mmu-miR-673-5p, mmu-miR-674-5p, mmu-miR-679-5p, mmu-miR-680, mmu-miR-681, mmu-miR-683, mmu-miR-684, mmu-miR-686, mmu-miR-687, mmu-miR-690, mmu-miR-6901-3p, mmu-miR-691, mmu-miR-692, mmu-miR-6927-3p, mmu-miR-693-3p, mmu-miR-694, mmu-miR-6940-3p, mmu-miR-6945-3p, mmu-miR-695, mmu-miR-6951-3p,
mmu-miR-6951-5p, mmu-miR-696, mmu-miR-698-3p, mmu-miR-6998-3p, mmu-miR-7013-3p, mmu-miR-7018-5p, mmu-miR-7025-5p, mmu-miR-7026-5p, mmu-miR-703, mmu-miR-7035-3p, mmu-miR-7042-3p, mmu-miR-705, mmu-miR-706, mmu-miR-709, mmu-miR-7116-3p, mmu-miR-712-5p, mmu-miR-713, mmu-miR-717, mmu-miR-721, mmu-miR-7217-5p, mmu-miR-7220-5p, mmu-miR-7233-3p, mmu-miR-741-3p, mmu-miR-742-3p, mmu-miR-743a-3p,
mmu-miR-743b-3p, mmu-miR-743b-5p, mmu-miR-7578, mmu-miR-758-3p, mmu-miR-759, mmu-miR-760-3p, mmu-miR-760-5p, mmu-miR-761, mmu-miR-764-3p, mmu-miR-7648-5p, mmu-miR-7650-3p, mmu-miR-7685-5p, mmu-miR-7a-1-3p, mmu-miR-7a-2-3p, mmu-miR-7a-5p, mmu-miR-7b-5p, mmu-miR-802-5p, mmu-miR-804, mmu-miR-871-5p, mmu-miR-875-3p, mmu-miR-875-5p, mmu-miR-876-3p, mmu-miR-876-5p, mmu-miR-877-3p, mmu-miR-877-5p,
mmu-miR-878-3p, mmu-miR-879-5p, mmu-miR-880-3p, mmu-miR-881-3p, mmu-miR-882, mmu-miR-883a-3p, mmu-miR-883a-5p, mmu-miR-883b-3p, mmu-miR-883b-5p, mmu-miR-9-5p, mmu-miR-92a-3p, mmu-miR-93-5p, mmu-miR-96-5p, mmu-miR-98-5p
